Organism: Caenorhabditis elegans
Source: Gene Ontology annotations
Aspect: biological process
Evidence codes: IBA biological aspect of ancestor; IEA electronic annotation; IMP mutant phenotype

Genes annotated directly (2):
- unc-80 (Protein unc-80): involved in, IMP PMID:17825559; IBA
- pdfr-1 (Calcitonin receptor-like protein 1): involved in, IEA

Further genes annotated to more specific terms (116):
- spe-5 (V-type proton ATPase subunit B 2)
- zipt-13 (Zrt (ZRT), Irt- (IRT-) like Protein Transporter)
- mca-1 (Plasma membrane calcium-transporting ATPase mca-1)
- ccdc-47 (PAT complex subunit CCDC47)
- nkb-3 (Sodium/potassium-transporting ATPase subunit beta;putative sodium/potassium-transporting ATPase subunit beta-3)
- catp-2 (Cation-transporting P-type ATPase N-terminal domain-containing protein)
- cisd-1 (CDGSH iron-sulfur domain-containing protein 2 homologue;Iron-binding zinc finger CDGSH type domain-containing protein)
- vha-18 (putative V-type proton ATPase subunit H 1)
- catp-5 (Cation-transporting ATPase;Cation-transporting ATPase catp-5)
- trp-2 (Transient receptor ion channel domain-containing protein)
- W01A8.8 (DUF19 domain-containing protein)
- catp-4 (Sodium/potassium-transporting ATPase subunit alpha)
- vha-2 (V-type proton ATPase 16 kDa proteolipid subunit c 3)
- iscu-1 (NIF system FeS cluster assembly NifU N-terminal domain-containing protein)
- vha-5 (V-type proton ATPase 116 kDa subunit a 2)
- ftn-1 (Ferritin)
- catp-6 (Cation-transporting ATPase 13A3;Cation-transporting P-type ATPase N-terminal domain-containing protein;putative cation-transporting ATPase catp-6)
- vha-12 (V-type proton ATPase subunit B 1)
- cutc-1 (Copper homeostasis protein cutC homolog)
- nhx-3 (putative Na(+)/H(+) antiporter nhx-3)
- cdf-1 (Cation diffusion facilitator family protein 1;Zinc transporter 1)
- slc-30A9 (Proton-coupled zinc antiporter SLC30A9, mitochondrial)
- vha-9 (putative V-type proton ATPase subunit F)
- nhx-5 (Sodium/hydrogen exchanger)
- emre-1 (Essential MCU regulator, mitochondrial)
- nhx-9 (putative Na(+)/H(+) antiporter nhx-9)
- smf-1 (NRAMP-like transporter smf-1)
- stim-1 (Stromal interaction molecule 1)
- vha-19 (V-type proton ATPase subunit S1)
- T07A9.12 (uncharacterized protein)
- unc-32 (V-type proton ATPase 116 kDa subunit a 1)
- ooc-3 (Chloride channel CLIC-like protein 1)
- M02D8.3 (uncharacterized protein)
- cln-3.1 (Battenin)
- vha-1 (V-type proton ATPase 16 kDa proteolipid subunit c 1)
- cnnm-3 (Metal transporter cnnm-3)
- unc-68 (Ryanodine receptor)
- gphr-2 (Golgi pH regulator)
- cnnm-1 (Metal transporter cnnm-1)
- spe-4 (Presenilin spe-4)
- T12D8.10 (BolA family protein)
- vha-7 (V-type proton ATPase 116 kDa subunit a 4)
- micu-1 (Calcium uptake protein 1 homolog, mitochondrial)
- slc-30A5 (Proton-coupled zinc antiporter SLC30A5)
- zipt-17 (Zrt (ZRT), Irt- (IRT-) like Protein Transporter)
- zipt-16 (Zrt (ZRT), Irt- (IRT-) like Protein Transporter)
- cln-3.2 (Battenin)
- micu-3 (EF-hand domain-containing protein)
- sel-12 (Presenilin sel-12)
- abts-1 (Anion exchange protein)
- F02E9.1 (Vacuolar ATPase assembly protein VMA22)
- nhx-2 (Na(+)/H(+) exchanger protein 2)
- cnnm-4 (Metal transporter cnnm-4)
- nhx-1 (Sodium/hydrogen exchanger)
- F22B5.10 (Calcium load-activated calcium channel homolog)
- nkb-2 (Sodium/potassium-transporting ATPase subunit beta)
- mca-2 (Calcium-transporting ATPase)
- ncx-5 (Sodium/calcium exchanger membrane region domain-containing protein)
- catp-8 (putative manganese-transporting ATPase catp-8)
- K09A9.6 (Aspartyl/asparaginy/proline hydroxylase domain-containing protein)
- gphr-1 (Golgi pH regulator)
- rab-14 (Ras-related protein Rab-14)
- ncx-4 (Sodium/calcium exchanger membrane region domain-containing protein)
- vha-13 (V-type proton ATPase catalytic subunit A)
- ril-2 (RNAi-Induced Longevity)
- glrx-3 (Glutaredoxin 3)
- Y54F10AL.1 (GDT1 family protein)
- zipt-15 (Zinc transporter ZIP8)
- mcu-1 (Calcium uniporter protein, mitochondrial)
- frh-1 (Frataxin, mitochondrial)
- ncx-3 (Calx-beta domain-containing protein)
- ncx-10 (Sodium/calcium exchanger membrane region domain-containing protein)
- zipt-7.1 (Zinc transporter zipt-7.1)
- nkb-1 (Sodium/potassium-transporting ATPase subunit beta-1)
- cnnm-5 (Metal transporter cnnm-5)
- catp-1 (Cation-transporting P-type ATPase N-terminal domain-containing protein)
- abtm-1 (ABC transmembrane type-1 domain-containing protein;Iron-sulfur clusters transporter ABCB7, mitochondrial)
- eat-6 (Sodium/potassium-transporting ATPase subunit alpha)
- trp-1 (Transient receptor ion channel domain-containing protein;Transient-receptor-potential-like protein)
- snpn-1 (SNAPIN protein homolog)
- csq-1 (Calsequestrin)
- catp-3 (Cation-transporting P-type ATPase N-terminal domain-containing protein)
- atp-1 (ATP synthase subunit alpha, mitochondrial)
- Y92H12A.5 (tRNA (32-2'-O)-methyltransferase regulator THADA)
- pept-1 (Peptide transporter family 1)
- zipt-7.2 (Zinc transporter zipt-7.2)
- vha-15 (putative V-type proton ATPase subunit H 2)
- ncx-2 (Calx-beta domain-containing protein;Sodium/calcium exchanger membrane region domain-containing protein)
- vha-6 (V-type proton ATPase 116 kDa subunit a 3)
- ncx-6 (Putative sodium/calcium exchanger 6)
- hizr-1 (High zinc activated nuclear receptor protein)
- pdzd-8 (PDZ Domain containing)
- ftn-2 (Ferritin)
- vha-14 (V-type proton ATPase subunit D)
- ncx-8 (Sodium/calcium exchanger membrane region domain-containing protein)
- vha-16 (V-type proton ATPase subunit)
- calm-1 (EF-hand domain-containing protein)
- cnnm-2 (Metal transporter cnnm-2)
- sco-1 (Thioredoxin domain-containing protein)
- catp-7 (Cation-transporting ATPase)
- spe-41 (Transient receptor ion channel domain-containing protein)
- aco-1 (Cytoplasmic aconitate hydratase)
- sca-1 (Calcium-transporting ATPase)
- hop-1 (Presenilin hop-1)
- nhx-6 (Sodium/hydrogen exchanger)
- mca-3 (Calcium-transporting ATPase)
- crt-1 (Calreticulin)
- ncx-9 (Mitochondrial sodium/calcium exchanger protein)
- smf-2 (NRAMP-like transporter smf-2)
- vha-20 (Renin receptor-like C-terminal transmembrane spanning segment domain-containing protein)
- tag-65 (CID domain-containing protein)
- smf-3 (NRAMP-like transporter smf-3)
- ncx-7 (Putative sodium/calcium exchanger 7)
- pbo-4 (Na(+)/H(+) exchanger protein 7)
- Y41E3.8 (Glycine Rich Secreted Protein)
- pmr-1 (Calcium-transporting ATPase)

GO term: monoatomic cation homeostasis
Any process involved in the maintenance of an internal steady state of monoatomic cations within an organism or cell. Monatomic cations (also called simple cations) are cations consisting of exactly one atom.
Identifier: GO:0055080
Parent terms: is a monoatomic ion homeostasis
Child terms with annotated genes: regulation of pH (33); magnesium ion homeostasis (5); intracellular monoatomic cation homeostasis (105); copper ion homeostasis (2); manganese ion homeostasis (3); calcium ion homeostasis (45); potassium ion homeostasis (9); sodium ion homeostasis (8)
